aspiration pneumonia
Rattus norvegicus, Rat Genome Database disease ontology annotations

A bacterial pneumonia which is an acute pulmonary inflammatory response that develops after the inhalation of colonized oropharyngeal material containing bacteria. It is seen in individuals with dysphagia and gastric dysmotility. The disease has symptom tachypnea and has symptom cough.

Identifier: DOID:0050152
Synonyms: acid aspiration syndrome; aspiration pneumonias; gastric acid aspiration syndrome
Parent terms: is a bacterial pneumonia
Evidence codes: IEP expression pattern; ISO sequence orthology

Genes annotated directly (15):
- Ace (angiotensin I converting enzyme): ISO PMID:14990394
- Chat (choline O-acetyltransferase): ISO from ClinVar PMID:12548525
- Cxcl1 (C-X-C motif chemokine ligand 1): IEP PMID:19515386
- Cxcl2 (C-X-C motif chemokine ligand 2): IEP PMID:19515386
- Edn1 (endothelin 1): IEP PMID:19262391
- Eif2s3 (eukaryotic translation initiation factor 2 subunit gamma): ISO from ClinVar
- Fgd1 (FYVE, RhoGEF and PH domain containing 1): ISO from ClinVar PMID:11093277
- Il1a (interleukin 1 alpha): IEP PMID:18042282
- Lztr1 (leucine zipper like post translational regulator 1): ISO from ClinVar PMID:24362817
- Nos2 (nitric oxide synthase 2): ISO from CTD PMID:15607125
- Pmp22 (peripheral myelin protein 22): ISO from ClinVar PMID:10399754
- Prps1 (phosphoribosyl pyrophosphate synthetase 1): ISO from ClinVar
- Slc35a2 (solute carrier family 35 member A2): ISO from ClinVar PMID:25741868
- Tnf (tumor necrosis factor): IEP PMID:18042282
- Upf3b (UPF3B, regulator of nonsense mediated mRNA decay): ISO from ClinVar PMID:16199547
